Organism: Mus musculus
Source: Rat Genome Database disease ontology annotations
Evidence codes: IMP mutant phenotype; ISO sequence orthology

Genes annotated directly (15):
- Amn (amnionless): ISO from CTD PMID:16938409
- App (amyloid beta precursor protein): ISO from CTD PMID:20816828
- Calca (calcitonin/calcitonin-related polypeptide, alpha): ISO from CTD PMID:17961222
- Cirbp (cold inducible RNA binding protein): ISO from CTD PMID:24223948
- Il2 (interleukin 2): ISO PMID:16887276
- Mcam (melanoma cell adhesion molecule): ISO from CTD PMID:23595028
- Ngf (nerve growth factor): ISO from CTD PMID:21570423
- Pnoc (prepronociceptin): ISO from CTD PMID:11973003
- Pomc (pro-opiomelanocortin-alpha): ISO from CTD PMID:19333140
- Ptgs2 (prostaglandin-endoperoxide synthase 2): ISO from CTD PMID:17539917
- Rxra (retinoid X receptor alpha): ISO PMID:16782282
- Tac1 (tachykinin 1): ISO from CTD PMID:17257769; ISO PMID:18326823
- Tacr1 (tachykinin receptor 1): ISO from CTD PMID:17257769; ISO PMID:18326823
- Tnf (tumor necrosis factor): ISO from CTD PMID:21570423
- Trpa1 (transient receptor potential cation channel, subfamily A, member 1): treatment, IMP PMID:20720158

Disease: Neurogenic Inflammation
Inflammation caused by an injurious stimulus of peripheral neurons and resulting in release of neuropeptides which affect vascular permeability and help initiate proinflammatory and immune reactions at the site of injury.
Identifier: DOID:9001579
Synonyms: Neurogenic Inflammations
Parent terms: is a Neurologic Manifestations; is a Inflammation
